response to extracellular stimulus
Homo sapiens, miEAA, miRPathDB GO Biological process mature

microRNAs (55):
- hsa-miR-200c-3p
- hsa-miR-145-5p
- hsa-miR-135a-5p
- hsa-miR-148a-3p
- hsa-miR-34a-3p
- hsa-miR-33b-5p
- hsa-miR-27b-3p
- hsa-miR-101-3p
- hsa-miR-23a-3p
- hsa-miR-29a-3p
- hsa-miR-4761-3p
- hsa-miR-199a-3p
- hsa-miR-148b-3p
- hsa-miR-205-5p
- hsa-miR-22-3p
- hsa-miR-1185-2-3p
- hsa-miR-126-3p
- hsa-miR-200b-3p
- hsa-miR-218-5p
- hsa-miR-448
- hsa-miR-181b-5p
- hsa-miR-26b-5p
- hsa-miR-494-3p
- hsa-miR-146a-5p
- hsa-miR-1185-1-3p
- hsa-miR-29c-3p
- hsa-miR-106b-5p
- hsa-miR-17-5p
- hsa-miR-451a
- hsa-miR-27a-3p
- hsa-miR-9-5p
- hsa-let-7f-2-3p
- hsa-miR-29c-5p
- hsa-miR-6074
- hsa-miR-29b-3p
- hsa-miR-19a-3p
- hsa-miR-155-5p
- hsa-miR-4804-3p
- hsa-miR-130a-3p
- hsa-miR-153-3p
- hsa-miR-133b
- hsa-miR-26a-5p
- hsa-miR-4278
- hsa-miR-138-5p
- hsa-miR-33a-5p
- hsa-miR-196b-5p
- hsa-miR-200a-3p
- hsa-miR-877-5p
- hsa-miR-21-5p
- hsa-miR-34a-5p
- hsa-miR-152-3p
- hsa-miR-96-5p
- hsa-miR-106a-5p
- hsa-miR-223-3p
- hsa-miR-206
